Immunodeficiency 83
Homo sapiens, Rat Genome Database disease ontology annotations

Characterized primarily by increased susceptibility to viral infections. Caused by homozygous, compound heterozygous, or heterozygous mutation in the TLR3 gene on chromosome 4q35. (OMIM)

Identifier: DOID:9009130
Synonyms: encephalopathy, acute, infection-induced, susceptibility to, 2; HERPES SIMPLEX ENCEPHALITIS, SUSCEPTIBILITY TO, 2; IIAE2; IMD83; Immunodeficiency 83, susceptibility to viral infections; PNEUMONITIS, INFECTION (VIRAL)-INDUCED, SUSCEPTIBILITY TO
Parent terms: is a primary immunodeficiency disease; is a Herpes Simplex Encephalitis
Evidence codes: IAGP association of genotype and phenotype

Genes annotated directly (1):
- TLR3 (toll like receptor 3): IAGP from ClinVar; IAGP from ClinVar PMID:17872438; IAGP from ClinVar PMID:25741868; 1 more | susceptibility, IAGP from OMIM
